regulation protein catabolic process at presynapse
Canis lupus familiaris, Gene Ontology annotations

Any process that modulates the frequency, rate or extent of the chemical reactions and pathways resulting in the breakdown of a protein at the presynapse.

Identifier: GO:0140251
Parent terms: is a regulation protein catabolic process at synapse
Aspect: biological process
Evidence codes: IEA electronic annotation

Genes annotated directly (2):
- PRKN (parkin RBR E3 ubiquitin protein ligase): involved in, IEA
- RAB26 (RAB26, member RAS oncogene family): involved in, IEA
